Organism: Homo sapiens
Source: miEAA, miRTarBase mature

microRNAs (1):
hsa-miR-124-3p

microRNA set: HS1BP3
